Organism: Gallus gallus
Source: miEAA, miRBase Seed family mature

microRNAs (1):
gga-miR-12222-3p

microRNA set: UUGAAAC
